# ELL (elongation factor for RNA polymerase II)

Organism: Homo sapiens
Source: TFLink, small- and large-scale evidence

Targets (94):
- RBM39 (RNA binding motif protein 39)
- RPL37 (ribosomal protein L37)
- TSNAXIP1 (translin associated factor X interacting protein 1)
- IBTK (inhibitor of Bruton tyrosine kinase)
- SYT17 (synaptotagmin 17)
- CRTC2 (CREB regulated transcription coactivator 2)
- PSMB5 (proteasome 20S subunit beta 5)
- ATG4C (autophagy related 4C cysteine peptidase)
- HACD2 (3-hydroxyacyl-CoA dehydratase 2)
- MKKS (MKKS centrosomal shuttling protein)
- CCR1 (C-C motif chemokine receptor 1)
- ZNF175 (zinc finger protein 175)
- TMEM115 (transmembrane protein 115)
- BSDC1 (BSD domain containing 1)
- NHLRC2 (NHL repeat containing 2)
- CDCA3 (cell division cycle associated 3)
- OGDH (oxoglutarate dehydrogenase)
- MDM2 (MDM2 proto-oncogene)
- KAT7 (lysine acetyltransferase 7)
- ELOC (elongin C)
- MACC1 (MET transcriptional regulator MACC1)
- PHF12 (PHD finger protein 12)
- PAFAH2 (platelet activating factor acetylhydrolase 2)
- FST (follistatin)
- CLPB (ClpB family mitochondrial disaggregase)
- BAX (BCL2 associated X, apoptosis regulator)
- UQCR10 (ubiquinol-cytochrome c reductase, complex III subunit X)
- TMEM259 (transmembrane protein 259)
- CPEB4 (cytoplasmic polyadenylation element binding protein 4)
- CARD8 (caspase recruitment domain family member 8)
- AP2S1 (adaptor related protein complex 2 subunit sigma 1)
- CCDC163 (CCDC163 homolog)
- WDR74 (WD repeat domain 74)
- HMBOX1 (homeobox containing 1)
- ACADVL (acyl-CoA dehydrogenase very long chain)
- IFTAP (intraflagellar transport associated protein)
- HSPH1 (heat shock protein family H (Hsp110) member 1)
- CDC45 (cell division cycle 45)
- PARP2 (poly(ADP-ribose) polymerase 2)
- IQCN (IQ motif containing N)
- AKIRIN2 (akirin 2)
- BAZ2A (bromodomain adjacent to zinc finger domain 2A)
- UNK (unk zinc finger)
- CCDC124 (coiled-coil domain containing 124)
- RANBP10 (RAN binding protein 10)
- FBXO15 (F-box protein 15)
- C8orf44 (chromosome 8 putative open reading frame 44)
- LARS1 (leucyl-tRNA synthetase 1)
- CCDC174 (coiled-coil domain containing 174)
- POLDIP3 (DNA polymerase delta interacting protein 3)
- E2F1 (E2F transcription factor 1)
- SEL1L (SEL1L adaptor subunit of SYVN1 ubiquitin ligase)
- H2BC5 (H2B clustered histone 5)
- CCDC90B (coiled-coil domain containing 90B)
- HIKESHI (heat shock protein nuclear import factor hikeshi)
- PPRC1 (PPARG related coactivator 1)
- BTRC (beta-transducin repeat containing E3 ubiquitin protein ligase)
- VCPIP1 (valosin containing protein interacting protein 1)
- INTS9 (integrator complex subunit 9)
- NPRL2 (NPR2 like, GATOR1 complex subunit)
- DCAKD (dephospho-CoA kinase domain containing)
- BUB3 (BUB3 mitotic checkpoint protein)
- NUDT13 (nudix hydrolase 13)
- PHB1 (prohibitin 1)
- RIC8B (RIC8 guanine nucleotide exchange factor B)
- MSH4 (mutS homolog 4)
- UFD1 (ubiquitin recognition factor in ER associated degradation 1)
- ZMAT5 (zinc finger matrin-type 5)
- ZNF649 (zinc finger protein 649)
- SYNGR4 (synaptogyrin 4)
- MMACHC (metabolism of cobalamin associated C)
- LYSMD1 (LysM domain containing 1)
- CDKN1A (cyclin dependent kinase inhibitor 1A)
- SLX4IP (SLX4 interacting protein)
- MGAT5 (alpha-1,6-mannosylglycoprotein 6-beta-N-acetylglucosaminyltransferase)
- TIMM21 (translocase of inner mitochondrial membrane 21)
- ZNF585A (zinc finger protein 585A)
- RNF220 (ring finger protein 220)
- METTL3 (methyltransferase 3, N6-adenosine-methyltransferase complex catalytic subunit)
- TTI2 (TELO2 interacting protein 2)
- AHSA1 (activator of HSP90 ATPase activity 1)
- ZNF484 (zinc finger protein 484)
- HMGA2 (high mobility group AT-hook 2)
- DYNC1I2 (dynein cytoplasmic 1 intermediate chain 2)
- DCLRE1A (DNA cross-link repair 1A)
- RAB29 (RAB29, member RAS oncogene family)
- HDGF (heparin binding growth factor)
- DYNC2I2 (dynein 2 intermediate chain 2)
- ZDHHC14 (zDHHC palmitoyltransferase 14)
- TMEM70 (transmembrane protein 70)
- POLR1G (RNA polymerase I subunit G)
- CD68 (CD68 molecule)
- ENY2 (ENY2 transcription and export complex 2 subunit)
- SGK3 (serum/glucocorticoid regulated kinase family member 3)
